Lafora disease 2
Homo sapiens, Rat Genome Database disease ontology annotations

A Lafora disease that has material basis in homozygous or compound heterozygous mutation in the NHLRC1 gene, which encodes malin, on chromosome 6p22.

Identifier: DOID:0061211
Synonyms: EPM2B; MELF2; myoclonic epilepsy of Lafora 2; progressive myoclonic epilepsy 2B
Parent terms: is a Lafora disease
Evidence codes: IAGP association of genotype and phenotype

Genes annotated directly (1):
- NHLRC1 (NHL repeat containing E3 ubiquitin protein ligase 1): IAGP from ClinVar; IAGP from OMIM; IAGP from ClinVar PMID:12958597; 3 more
